Structure: ABalppppapa
Species: Caenorhabditis elegans
Database: Alliance of Genome Resources curated wild-type expression
Description: embryonic cell
Identifier: WBbt:0006705
Parent terms: is a embryonic cell

Genes expressed here (2):
- egl-18 (Putative transcription factor egl-18): (Nematoda Life Stage, in situ reporter) PMID:11532911
- elt-6 (Transcription factor elt-6): (Nematoda Life Stage, in situ reporter) PMID:11532911
